GO term: tube morphogenesis
Species: Bos taurus
Database: Gene Ontology annotations
Description: The process in which the anatomical structures of a tube are generated and organized. Epithelial and endothelial tubes transport gases, liquids and cells from one site to another and form the basic structure of many organs and tissues, with tube shape and organization varying from the single-celled excretory organ in Caenorhabditis elegans to the branching trees of the mammalian kidney and insect tracheal system.
Identifier: GO:0035239
Parent terms: is a anatomical structure morphogenesis; part of tube development
Child terms with annotated genes: tube formation (30); blood vessel morphogenesis (148); digestive tract morphogenesis (11); semicircular canal morphogenesis (2); branching morphogenesis of an epithelial tube (27); epithelial tube morphogenesis (84); ureter morphogenesis (1)
Aspect: biological process
Evidence codes: IEA electronic annotation

Genes annotated directly (3):
- JAG1 (jagged canonical Notch ligand 1): involved in, IEA
- LAMA5 (laminin subunit alpha 5): involved in, IEA
- LAMA1 (laminin subunit alpha 1): involved in, IEA

Further genes annotated to more specific terms (215):
PERCC1, MKS1, RSPO3, SLC31A1, SIX2, SLIT2, COL18A1, NRP1, MED1, ITGB1BP1, GJA1, EMCN, PROK2, LEP, PRICKLE1, IRX3, AMOT, ITGB8, HOXA1, TCF21, EFEMP2, MCAM, TMEM59L, GREM1, DAB2IP,
SMAD7, NPHP3, MEF2C, EHD4, TGFBR2, OSR1, PDCL3, AGR2, GPR15, PTPRB, WT1, MEIS3, NIPBL, TGFB1, ADGRG1, TRAF6, SERPINF2, PGF, FOXF1, IRX1, FUZ, PROX1, LOC512869, HES1, CITED1,
SRF, SPRED1, PLXND1, ADIPOR2, NOTCH1, GJA5, HAS2, NAXE, EPHB1, IHH, DVL2, ANGPT1, GATA2, NKX3-1, SCG2, NOTCH2, CUL7, LDLR, HOXA7, IRX2, CALCRL, RAMP2, SAT1, CHRD, PKNOX1,
WNK4, ITGA5, OTULIN, MTSS1, SPARC, HS3ST3A1, CD93, VANGL2, PKD1, BSG, PAK1, VEGFB, EPHA2, AKT1, E2F8, HS3ST3B1, CCM2, XBP1, LRP5, CCM2L, BMPR2, BLOC1S6, CELSR1, SFRP5, GATA3,
EDN1, ANGPT2, CTSH, HOXA11, PTCH1, CTNNB1, CDH5, LRP2, NUCLEOLIN, LOXL2, DEAF1, NRARP, TEK, DNAAF1, ACVRL1, FGF10, CSNK2B, LOX, PLXNB2, MET, GLMN, EFNB2, HEY1, GNAI2, STRA6,
NPPC, EIF2AK3, GPLD1, SLC39A12, ANG, TBX2, EDNRA, SCRIB, SYK, MIA3, FGF2, ID2, AMOTL1, SIRT1, PANK2, MMRN2, EDN2, LEPR, PAX2, CYP1B1, MTHFD1L, PTK2B, MEGF8, GDF2, AGGF1,
NRXN3, BCAM, PHACTR4, TBX20, RECK, THBS1, E2F7, DACT1, SIX1, MYLK, DLL1, MEIS1, PKD2, MICAL2, DVL1, GATA4, MESP1, RASIP1, PIK3R3, ENG, CD34, VEGFA, BMP7, SOX17, RYR2,
TIE1, FGF1, PDGFRB, S1PR1, SMO, NRCAM, HPGD, YWHAZ, PDGFA, THY1, NDNF, CCDC40, KDR, HOXB13, ACKR3, TMEM201, CLEC14A, EPHB2, JMJD6, RHOB, SEMA3E, A0A3Q1ME67, IGFBP7, AMOTL2, BMP4,
RASA1, LMO4, MMP14, LGR4, MYH9, NRP2, NRXN1, ITGAV, C1GALT1, FOXH1, PRCP, HPSE, HOXA3, NOG, KLHL3
